Organism: Homo sapiens
Source: ChEA3 tissue library, fibroblast
Content: genes co-expressed with the factor in samples of this tissue

Co-expressed genes (300):
COL9A2, RASSF10, FOXA2, IHH, RP11-40A7.2, EOMES, CLVS2, GATA4, SOX17, GATA3, CXCR4, KRT8, PIK3R5, AMHR2, SLCO2A1, SP5, NOTUM, FGFR3, SLC2A3, SFRP5, LHX1, KEL, DIO3, CCKBR, HTR1E,
KLHL14, B4GALNT3, DLK1, OTX2, FAM184A, ALPK3, CAMSAP3, COCH, APOC1, SORCS1, SHISAL2B, MMP15, FZD5, NALF2, LRRC37A12P, GRIK3, COL4A6, APOE, ATP12A, PTPN5, FOXJ1, TRABD2B, ENTREP2, MACROH2A2, SEZ6L,
MNX1, MYO3A, LAPTM4B, ARHGEF16, GATA6, PLPPR3, LAMA1, BPIFA1, NXF2, TBXT, TUBBP5, CALCR, FGFR4, FBN3, ITLN2, VWF, SEMA3G, MARCHF11, CNTNAP2, VWFP1, GJA4, GLT1D1, DACT2, EFNA2, CTB-167G5.7,
PRTG, KIF12, SEMA3E, NUDT4, EPCAM, CPSF1P1, GTF2IP4, LRRTM1, BMP7, TMEM150C, NTS, KRT8P1, APLNR, FAM222A, PPM1H, MSGN1, CTSV, ZIC3, SSBP3, KRT16P2, FGD6, WFDC2, WNT8A, RP11-53M11.5, COL23A1,
LGR5, C5, KRT16P1, TCF15, ZIC2, PREX1, TMC6, EDA, TMEFF1, DKK4, CYP4X1, TYRO3, CCDC177, SMAD6, CER1, CAPN13, FREM1, ROR2, LLGL2, CABS1, CBLN1, VRTN, TNFRSF11A, RP11-757F18.3, CFC1,
SP6, TMEM121B, CLTRN, LSR, POLE, HAND1, ERBB4, SERPINB9, COL9A3, ANKRD6, KCNK12, AGL, CUX2, LRIG3, PAQR9, TMPRSS11E, IGLON5, FGF4, PSKH2, GSC, SOFU1, CRB3, ALPL, S100A14, RAB17,
COL18A1, RP11-261B23.1, RNF44, CGNL1, EMID1, LLNLF-173C4.1, FOXA3, MEX3A, ARHGAP4, C2CD4C, ZAP70, CBX2, SLC25A29, PRIMA1, GPR55, NKD1, MIXL1, SLC5A9, TMPRSS2, LEFTY1, OVOL2, MERTK, LARP7, PTPN6, PRR23D2,
ARSL, JAKMIP1, KRT8P7, NME8, HIC2, RAB15, KCNH8, FSCN1, CAMKK2, NODAL, PPFIBP2, KRT16P3, GATM, LRIT3, SALL3, PPP1R1A, SHC2, COL2A1, SALL1, CNTFR, RP11-758I14.3, ADRA2C, FRZB, GPC4, PCDHB5,
WFIKKN1, MARCKSL1, VANGL2, MDFI, ILF3, RTN4RL1, KCNK5, MAL2, XKR7, PBX2, MAGEB17, SLC29A1, ARHGAP40, TRIM17, CHST13, YBX2, PODXL, NBPF12, SMO, DENND1C, ITGA9, KRT8P45, BAHCC1, ZBED10P, SPTBN2,
CLSTN3, HNRNPA1, TOMM20, CCDC182, TMEM88, CELSR1, PLEKHB1, SALL4, ZNF48, MAPK4, KIF26A, KDF1, BCR, PNMA3, GJA1, GNAL, GPRIN2, SBK1, HPGD, VIL1, GRB7, NPY5R, FLRT3, SEMA4C, FXYD6,
KRT8P8, VAMP8, RTL4, SYNDIG1L, SMARCD1, GALNT17, AP1M2, FAM171A2, BCL9, IL17RD, SLC7A5, MYORG, CACNA2D2, CRIPTO, ANO9, AXIN2, TCF3, PRSS50, FGF17, NHERF1, IGSF3, COL26A1, FAM89A, FZD4, AIF1L,
TBL1Y, APOA2, AFDN, TIMELESS, TBX22, BAMBI, LRRN1, F11R, GAL, PKP2, KRT8P19, CTXN1, CACHD1, PTP4A3, CENPV, RCOR2, KRT8P36, PASK, CACNA1B, UGT3A2, FGFR1, SACK1H, SPINDOC, LOC102724560, TLE2

Transcription factor: EVX1 (even-skipped homeobox 1)
